# extrinsic component of endoplasmic reticulum membrane

Organism: Sus scrofa
Source: Gene Ontology annotations
Aspect: cellular component
Evidence codes: IEA electronic annotation

The component of the endoplasmic reticulum membrane consisting of gene products and protein complexes that are loosely bound to one of its surfaces, but not integrated into the hydrophobic region.

Genes annotated directly (1):
- EMC2 (ER membrane protein complex subunit 2): located in, IEA

Identifier: GO:0042406
Synonyms: extrinsic to ER membrane
Parent terms: is a extrinsic component of organelle membrane; part of endoplasmic reticulum membrane
